# GOBP_DOPAMINE_BIOSYNTHETIC_PROCESS

Organism: Mus musculus
Source: MSigDB 2026.2.Mm, GO biological process

dopamine biosynthetic process

Members (16):
- Cyp2d22 (cytochrome P450, family 2, subfamily d, polypeptide 22)
- Ddc (dopa decarboxylase)
- Epas1 (endothelial PAS domain protein 1)
- Vps35 (VPS35 retromer complex component)
- Snca (synuclein, alpha)
- Agtr2 (angiotensin II receptor, type 2)
- Th (tyrosine hydroxylase)
- Slc6a3 (solute carrier family 6 (neurotransmitter transporter, dopamine), member 3)
- Dao (D-amino acid oxidase)
- Agtr1a (angiotensin II receptor, type 1a)
- Tgfb2 (transforming growth factor, beta 2)
- Gch1 (GTP cyclohydrolase 1)
- Nr4a2 (nuclear receptor subfamily 4, group A, member 2)
- Park7 (Parkinson disease (autosomal recessive, early onset) 7)
- Nt5dc2 (5'-nucleotidase domain containing 2)
- Gpr37 (G protein-coupled receptor 37)

Exact source: GO:0042416
